Organism: Homo sapiens
Source: Rat Genome Database disease ontology annotations
Evidence codes: IAGP association of genotype and phenotype

Genes annotated directly (1):
- PACS1 (phosphofurin acidic cluster sorting protein 1): IAGP from ClinVar; IAGP from OMIM; IAGP from ClinVar PMID:16199547; 4 more

Disease: Schuurs-Hoeijmakers syndrome
An autosomal dominant intellectual developmental disorder that has material basis in an autosomal dominant mutation of the PACS1 gene on chromosome 11q13.1-q13.2.
Identifier: DOID:0070047
Synonyms: autosomal dominant intellectual developmental disorder 17; autosomal dominant mental retardation 17; MRD17; PACS1-RELATED CONDITION; SHMS
Parent terms: is a autosomal dominant intellectual developmental disorder; is a syndrome
